Phenotype: Atypical or prolonged hepatitis
Species: Homo sapiens
Database: Human Phenotype Ontology gene annotations
Identifier: HP:0200122
Synonyms: Atypical or prolonged liver inflammation
Parent terms: is a Hepatitis

Genes with this phenotype in their diseases (2):
- ATP7B (ATPase copper transporting beta): Wilson disease (OMIM:277900)
- FOXN1 (forkhead box N1): T-cell immunodeficiency with thymic aplasia (ORPHA:83471, occasional)
